# MP:0005298 abnormal clavicle morphology

Organism: Mus musculus
Source: Enrichr library MGI Mammalian Phenotype 2017
Set type: genes associated with a phenotype

Genes (20):
- Atf4 (activating transcription factor 4)
- Cbfb (core binding factor beta)
- Cebpb (CCAAT/enhancer binding protein beta)
- Cyp27b1 (cytochrome P450, family 27, subfamily b, polypeptide 1)
- Duoxa2 (dual oxidase maturation factor 2)
- Hoxa3 (homeobox A3)
- Ifitm5 (interferon induced transmembrane protein 5)
- Lmx1b (LIM homeobox transcription factor 1 beta)
- Lrrk1 (leucine-rich repeat kinase 1)
- P2rx4 (purinergic receptor P2X, ligand-gated ion channel 4)
- Pbx1 (pre B cell leukemia homeobox 1)
- Phospho1 (phosphatase, orphan 1)
- Pnpt1 (polyribonucleotide nucleotidyltransferase 1)
- Pthlh (parathyroid hormone-like peptide)
- Runx2 (runt related transcription factor 2)
- Runx3 (runt related transcription factor 3)
- Smpd3 (sphingomyelin phosphodiesterase 3, neutral)
- Tgfb2 (transforming growth factor, beta 2)
- Twist1 (twist basic helix-loop-helix transcription factor 1)
- Zfp521 (zinc finger protein 521)
